# AUGUCAC

Organism: Mus musculus
Source: miEAA, miRBase Seed family mature

microRNAs (1):
mmu-miR-1970b-5p
